Organism: Drosophila melanogaster
Source: FlyBase phenotype annotations (phenotypic class, or the anatomical structure affected)

Genes whose perturbation gives this phenotype (3):
- Hsc70-4 (Heat shock protein 70 cognate 4): Hsc70-4<HS1-25> PMID:12427870
- yl (yolkless): yl<262b> PMID:2886508; yl<9> PMID:2886508
- Pcyt1 (Phosphocholine cytidylyltransferase 1): Pcyt1<299> PMID:14536058

Phenotype: coated vesicle
